Gene list: PMC2770888__F2
Species: Homo sapiens
Database: Harmonizome dataset PFOCR Pathway Figure Associations 2023
Description: Targeting EGFR resistance networks in Head and Neck Cancer (Pathway Figure Optical Character Recognition, )
Study: PMC2770888
Link: https://pfocr.wikipathways.org/figures/PMC2770888__F2.html
Set type: pathway

Genes (7):
CCND1, MTOR, SRC, PTEN, GRB2, BAD, STAT3
